# Tumor‐associated macrophage (TAM), Uterine cervix, Cervical cancer

Organism: Homo sapiens
Source: CellMarker 2.0
Tissue: Uterine cervix
Condition: Cervical cancer

Marker genes (2):
- C1QC (complement C1q C chain): experiment (PMID 34295336)
- SPP1 (secreted phosphoprotein 1): experiment (PMID 34295336)

Papers: Multi-Omics Analysis Showed the Clinical Value of Gene Signatures of C1QC + and SPP1 + TAMs in Cervical Cancer. Frontiers in immunology 2021 (PMID 34295336)
